Organism: Rattus norvegicus
Source: Rat Genome Database disease ontology annotations
Evidence codes: ISO sequence orthology

Genes annotated directly (1):
- Krt17 (keratin 17): ISO from ClinVar PMID:22336949

Disease: Sebocystomatosis
Identifier: DOID:9008109
Parent terms: is a steatocystoma multiplex
